# PMC4891818-srep27114-s5.xls-ADCK4-symbol COQ8B

Organism: Homo sapiens
Source: Enrichr library Rummagene kinases
Set type: gene sets mined from supplementary tables of open-access papers
Resource: https://rummagene.com/

Genes (409):
ABCF1 ACADVL ACTA2 ACTB ACTBL2 ACTL6A AGO1 AGO2 AHNAK ALDH3A2 ALYREF ANXA2 ANXA2P2 AP2B1 APOBEC3B APOBEC3D APOBEC3F APOBEC3G APOBEC3H ARAP2 ARHGEF2 ARID1A ARL1 ASPH ATP1A1
ATP1A2 ATP2A1 ATP2A2 ATP2A3 ATP5F1A ATP5F1B ATP5F1C ATP5PD ATP5PO BAG2 BAG4 BSG C1QBP CAD CANX CAPRIN1 CASP3 CAVIN1 CCT2 CCT3 CCT5 CCT6A CCT7 CCT8 CDC5L
CKAP4 CLTC COQ8B CPNE2 CTPS1 CTTN DAZAP1 DDX1 DDX17 DDX18 DDX21 DDX3X DDX5 DDX6 DHX15 DHX30 DHX36 DHX9 DNAJA1 DNAJA2 DNAJC10 DPF2 DSG1 DSP EEF1A1
EEF1A1P5 EEF1A2 EIF2S1 EIF2S2 EIF2S3 EIF2S3B EIF3A EIF3B EIF3D EIF3E EIF3H EIF3L ELAVL1 ELAVL2 ERLIN1 EWSR1 EXOSC3 FAM120A FAU FUBP3 FUS FXR1 G3BP1 G3BP2 GAPDH
GRSF1 GRWD1 GTPBP4 H1-2 H1-5 H2AZ2 H2BC13 HACD3 HARS2 HNRNPA0 HNRNPA1 HNRNPA1L2 HNRNPA1L3 HNRNPA2B1 HNRNPA3 HNRNPAB HNRNPC HNRNPCL1 HNRNPCL2 HNRNPCL4 HNRNPD HNRNPDL HNRNPF HNRNPH1 HNRNPH3
HNRNPK HNRNPL HNRNPM HNRNPR HNRNPU HNRNPUL1 HNRNPUL2 HSP90AA1 HSP90AA4P HSP90AB1 HSP90AB3P HSP90B1 HSP90B2P HSPA1L HSPA5 HSPA8 HSPA9 HSPB1 HSPD1 HSPE1 IGF2BP1 IGF2BP2 IGF2BP3 ILF2 ILF3
ITGB4 JUP KIAA1217 KRT1 KRT10 KRT13 KRT14 KRT16 KRT17 KRT2 KRT24 KRT5 KRT6A KRT6B KRT6C KRT7 KRT71 KRT75 KRT76 KRT78 KRT9 KYAT3 LAMA3 LAMC2 LARP1
LARP4B LGALS1 LGALS3BP LMNB1 LONP1 LRPPRC LSM12 LUC7L2 LUC7L3 LYAR MASP1 MNDA MOV10 MRPS15 MRPS25 MSI2 MTDH MVP MYBBP1A MYH9 MYO1C NAP1L1 NCBP1 NCBP2 NCBP2L
NIFK NONO NPM1 NSUN2 NUCLEOLIN NUFIP2 P4HB PABPC1 PABPC3 PABPC4 PABPN1 PARP1 PARP4 PCCA PCNA PDIA6 PDXK PFKP PGAM5 PLEC PMPCA PMPCB PNPT1 PPIA PPP1R15A
PRDX1 PRKRA PRMT1 PRPF19 PTBP1 PURA PWP1 PYHIN1 PYM1 QDPR RACK1 RANBP2 RARS1 RBFOX2 RBM39 RBMXL2 RCN2 REPIN1 RPL10A RPL10L RPL11 RPL12 RPL13 RPL13A RPL14
RPL15 RPL18 RPL18A RPL19 RPL22 RPL23 RPL23A RPL24 RPL27 RPL27A RPL28 RPL3 RPL30 RPL31 RPL35A RPL36 RPL37A RPL37AP8 RPL38 RPL4 RPL5 RPL6 RPL7A RPL8 RPL9
RPLP0 RPLP0P6 RPLP1 RPLP2 RPN1 RPS10 RPS13 RPS14 RPS15 RPS15A RPS16 RPS17 RPS19 RPS2 RPS20 RPS21 RPS23 RPS24 RPS25 RPS27 RPS28 RPS3 RPS3A RPS4X RPS5
RPS6 RPS7 RPS8 RPS9 RRBP1 RTCA RTCB RTRAF RUVBL1 RUVBL2 SART3 SEC23A SEC23B SEC24B SERBP1 SF3B3 SFPQ SLC16A1 SLC16A3 SLC25A1 SLC25A11 SLC25A13 SLC25A3 SLC25A4 SLC25A5
SLC38A2 SLC7A5 SMARCA4 SMARCB1 SMARCC2 SMARCE1 SNRNP70 SNRPA SNRPB SNRPC SNRPD1 SNRPD2 SNRPD3 SNRPE SNRPF SNRPG SNRPGP15 SNRPN SNURF SQOR SRP14 SRPK1 SRRT SRSF1 SRSF10
SRSF11 SRSF3 SRSF4 SRSF5 SRSF7 SRSF9 SSR1 SSR4 STAU1 STRAP STRBP SUPV3L1 SYNCRIP TAF15 TCP1 TECR TEP1 TFAM TFG TIA1 TIAL1 TIMM13 TIMM23 TIMM23B TIMM8A
TMEM165 TNRC6B TOP1 TPP1 TRA2B TSLIG3A TSR1 TTN TUBA1C TUBA4A TUBB TUBB1 TUBB3 TUBB4B TUBB6 TUFM TUT4 TXN U2AF2 U2SURP UGGT1 UPF1 UQCRC2 USP10 WDR82
XRCC5 XRCC6 XRN2 YBX1 YBX3 YTHDF3 YWHAG YWHAZ ZC3HAV1

Study: PMC4891818
